Disease: Lymphadenopathy
Species: Homo sapiens
Database: Rat Genome Database disease ontology annotations
Description: Disease of LYMPH NODES which are abnormal in size, number or consistency.
Identifier: DOID:9004150
Synonyms: adenopathies; adenopathy; lymphadenopathies
Parent terms: is a lymph node disease
Child terms with annotated genes: immunodeficiency 94 (1); Immunoblastic Lymphadenopathy (4); Autoinflammation with Episodic Fever and Lymphadenopathy (1)
Evidence codes: IAGP association of genotype and phenotype; ISO sequence orthology

Genes annotated directly (11):
- CD3G (CD3 gamma subunit of T-cell receptor complex): IAGP from ClinVar PMID:28492532
- CTLA4 (cytotoxic T-lymphocyte associated protein 4): IAGP from ClinVar PMID:25741868 | treatment, ISO PMID:10676886
- CYBB (cytochrome b-245 beta chain): IAGP from ClinVar PMID:25741868
- FAS (Fas cell surface death receptor): IAGP from ClinVar; IAGP from ClinVar PMID:18948840; IAGP from ClinVar PMID:25741868
- GCK (glucokinase): IAGP from ClinVar PMID:12050210
- IKBKG (inhibitor of nuclear factor kappa B kinase regulatory subunit gamma): IAGP from ClinVar PMID:25741868
- LRBA (LPS responsive beige-like anchor protein): IAGP from ClinVar PMID:25741868
- OSMR (oncostatin M receptor): IAGP from ClinVar PMID:25741868
- PLAA (phospholipase A2 activating protein): IAGP from ClinVar PMID:16199547
- SPINK1 (serine peptidase inhibitor Kazal type 1): IAGP from ClinVar PMID:10691414
- UNG (uracil DNA glycosylase): IAGP from ClinVar PMID:25741868

Further genes annotated to more specific terms (6):
- IDH2 (isocitrate dehydrogenase (NADP(+)) 2)
- RIPK1 (receptor interacting serine/threonine kinase 1)
- IL6ST (interleukin 6 cytokine family signal transducer)
- RHOA (ras homolog family member A)
- TET2 (tet methylcytosine dioxygenase 2)
- DNMT3A (DNA methyltransferase 3 alpha)
